Relations of Saccharomyces cerevisiae RPL7A in curated interaction databases, through Pathway Commons

RPL7A interacts with CCL1 (IntAct) [PMID 16429126]; CCR4 (BioGRID) [PMID 29158339]; CCT6 (BioGRID) [PMID 18511909]; DSN1 (BioGRID) [PMID 21107429]; GPT2 (IntAct) [PMID 16429126]; HAS1 (IntAct) [PMID 16429126]; HRP1 (IntAct) [PMID 16429126]; ICE2 (IntAct) [PMID 16429126]; IMD3 (IntAct/BioGRID) [PMID 16429126]; LSG1 (IntAct) [PMID 16429126]; LSM6 (IntAct) [PMID 16429126]; MDN1 (IntAct) [PMID 16429126]; MRT4 (IntAct) [PMID 16429126]; MSH3 (IntAct) [PMID 16429126]; NAB2 (BioGRID) [PMID 19840948]; NAF1 (BioGRID) [PMID 15798213]; NIP7 (IntAct) [PMID 16429126]; NMD3 (IntAct) [PMID 16429126]; NOB1 (IntAct) [PMID 16429126]; NOC4 (BioGRID) [PMID 29361028]; NOP2 (IntAct) [PMID 16429126]; NOT3 (IntAct) [PMID 16429126]; NSA2 (IntAct) [PMID 16429126]; ORC2 (IntAct) [PMID 16429126]; PDB1 (IntAct) [PMID 16429126].
RPL7A interacts with PDX1 (IntAct) [PMID 16429126]; PUS1 (IntAct) [PMID 16429126]; PWP2 (IntAct) [PMID 16429126]; RAI1 (BioGRID) [PMID 12612077]; RFC2 (IntAct) [PMID 16429126]; RPF1 (IntAct/BioGRID) [PMID 16429126]; RPF2 (IntAct/BioGRID) [PMID 16429126, 21926967, 23788678]; RPL10 (IntAct) [PMID 16429126]; RPL13A (IntAct) [PMID 16429126]; RPL18A (IntAct/BioGRID) [PMID 16429126]; RPL23A (IntAct) [PMID 16429126]; RPL27A (IntAct) [PMID 16429126]; RPL28 (IntAct) [PMID 16429126]; RPL3 (IntAct) [PMID 16429126]; RPL30 (IntAct) [PMID 16429126]; RPL35A (IntAct) [PMID 16429126]; RPL36A (IntAct) [PMID 16429126]; RPL38 (IntAct) [PMID 16429126]; RPL5 (IntAct) [PMID 16429126]; RPN1 (BioGRID) [PMID 18757749]; RPS13 (IntAct) [PMID 16429126]; RPS17A (IntAct) [PMID 16429126]; RPS20 (IntAct) [PMID 16429126]; RPS5 (IntAct) [PMID 16429126]; RRN3 (IntAct) [PMID 16429126].
RPL7A interacts with RRP1 (IntAct) [PMID 16429126]; RRP12 (IntAct) [PMID 16429126]; RRS1 (IntAct) [PMID 16429126]; SEC13 (IntAct) [PMID 16429126]; SEN1 (IntAct) [PMID 16429126]; SLF1 (BioGRID) [PMID 22271760]; SSA1 (IntAct/BioGRID) [PMID 23217712, 26217697]; SYS1 (IntAct) [PMID 16429126]; TAF1 (IntAct) [PMID 16429126]; TAF13 (IntAct) [PMID 16429126]; TAF6 (IntAct) [PMID 16429126]; TOM1 (BioGRID) [PMID 27552055]; UTP20 (IntAct) [PMID 16429126]; VPS54 (BioGRID) [PMID 22940862].